Disease: autosomal recessive cutis laxa type III
Species: Xenopus tropicalis
Database: Alliance of Genome Resources disease annotations
Description: A cutis laxa characterized by a progeria-like appearance, ophthalmologic abnormalities, large and late-closing fontanel, joint hyperlaxity, athetoid movements, hyperreflexia, growth retardation, intellectual deficit, developmental delay, corneal clouding, and cataract.
Identifier: DOID:0070143
Synonyms: corneal clouding, cutis laxa, mental retardation; cutis laxa, corneal clouding, and mental retardation; cutis laxa-corneal clouding-intellectual disability syndrome; De Barsy Moens Diercks syndrome; De Barsy syndrome; progeroid syndrome of De Barsy
Parent terms: is a intellectual disability; is a syndrome; is a Autosomal Recessive Cutis Laxa; is a Corneal Opacity
Child terms with annotated genes: autosomal recessive cutis laxa type IIIA (1); autosomal recessive cutis laxa type IIIB (1)
Evidence codes: IEA electronic annotation

Associated genes (1):
- aldh18a1 (aldehyde dehydrogenase 18 family member A1): implicated via orthology, IEA based on ALDH18A1 (Hsa)

Further genes annotated to more specific terms (1):
- pycr1 (pyrroline-5-carboxylate reductase family, member 1)
